ventral wall of dorsal aorta
Danio rerio, ZFIN single-gene phenotypes, by affected structure or process

Region where blood progenitor markers are expressed.   Probable site of definitive hematopoiesis between 36hpf and 4dpf.

Identifier: ZFA:0005028
Synonyms: aorta gonad mesonephros region; DA-PCV joint ; dorsal aorta - posterior cardinal vein joint; DP joint
Parent terms: is a anatomical entity; is a portion of tissue; part of dorsal aorta; part of hematopoietic system
Aspect: zebrafish anatomy

Genes whose perturbation gives this phenotype (119):
- arl4aa (ARF like GTPase 4Aa): (decreased distribution) arl4aa<hku1/+> ZDB-PUB-200403-200; (decreased distribution) arl4aa<hku1/hku1> ZDB-PUB-200403-200; (Golgi apparatus elongated) WT + TALEN3-arl4aa ZDB-PUB-200403-200; 6 more
- wnt16 (wingless-type MMTV integration site family, member 16): (hematopoietic stem cell decreased amount) AB + MO2-wnt16 ZDB-PUB-170214-264; (decreased amount) AB + MO2-wnt16 ZDB-PUB-170214-264
- pkd2 (polycystic kidney disease 2): (endothelial cell decreased amount) jh11Tg; y1Tg + MO3-pkd2 ZDB-PUB-190425-9; (decreased distribution) AB + MO3-pkd2 ZDB-PUB-190425-9; (decreased amount) AB + MO3-pkd2 ZDB-PUB-190425-9; 3 more
- hal (histidine ammonia-lyase): (decreased amount) WT + MO1-hal ZDB-PUB-161101-6; (hematopoietic stem cell decreased amount) WT + MO1-hal ZDB-PUB-161101-6
- drc9 (dynein regulatory complex subunit 9): (decreased amount) WT + MO1-drc9 ZDB-PUB-140513-54
- fev (FEV transcription factor, ETS family member): (cell population proliferation decreased process quality) y1Tg + MO1-fev ZDB-PUB-130423-14; (apoptotic process increased process quality) y1Tg + MO1-fev ZDB-PUB-130423-14
- ezh2 (enhancer of zeste 2 polycomb repressive complex 2 subunit): (decreased amount) ezh2<sa1199/sa1199> ZDB-PUB-180223-19
- hlx1 (H2.0 like homeo box 1): (decreased distribution) TU + MO1-hlx1 ZDB-PUB-180808-9
- fgfr2 (fibroblast growth factor receptor 2): (decreased amount) AB + MO1-fgfr2 ZDB-PUB-170214-263
- fgf10a (fibroblast growth factor 10a): (increased amount) AB + MO3-fgf10a ZDB-PUB-170214-263
- bloc1s2 (biogenesis of lysosomal organelles complex 1 subunit 2): (hematopoietic stem cell increased amount) bloc1s2<ioz8/ioz8> ZDB-PUB-161011-12; (hematopoietic stem cell increased amount) bloc1s2<ioz8/ioz8>; jh11Tg; y1Tg ZDB-PUB-161011-12
- rps29 (ribosomal protein S29): (hematopoietic stem cell absent) rps29<hi2903Tg/hi2903Tg> ZDB-PUB-090407-3
- lrsam1 (leucine rich repeat and sterile alpha motif containing 1): (decreased amount) WT + MO3-lrsam1 ZDB-PUB-161101-6; (hematopoietic stem cell decreased amount) WT + MO3-lrsam1 ZDB-PUB-161101-6
- mecom (MDS1 and EVI1 complex locus): (monocyte decreased amount) TU + MO5-mecom + MO6-mecom ZDB-PUB-160918-1; (neutrophil decreased amount) TU + MO5-mecom + MO6-mecom ZDB-PUB-160918-1; (hematopoietic multipotent progenitor cell decreased amount) TU + MO5-mecom + MO6-mecom ZDB-PUB-160918-1; 4 more
- tert (telomerase reverse transcriptase): (apoptotic) WT + MO1-tert ZDB-PUB-081022-9
- erf (Ets2 repressor factor): (decreased amount) TU + MO1-erf ZDB-PUB-220813-8; (decreased distribution) TU + MO1-erf ZDB-PUB-220813-8
- mir142a (microRNA 142a): (hematopoietic multipotent progenitor cell decreased amount) mir142a<ioz13/ioz13> ZDB-PUB-170214-237; (increased amount) mir142a<ioz13/ioz13> ZDB-PUB-170214-237
- ifngr1 (interferon gamma receptor 1): (has fewer parts of type hematopoietic stem cell) ifngr1<s986/s986>; la2Tg; s896Tg ZDB-PUB-141210-5; (has fewer parts of type hematopoietic stem cell) ifngr1<s987/s987>; la2Tg; s896Tg ZDB-PUB-141210-5
- snai2 (snail family zinc finger 2): (hematopoietic stem cell decreased amount) snai2<sd57/sd57>; hzm3Tg; s896Tg; sd32Tg + MO1-snai2 ZDB-PUB-180913-28; (hematopoietic stem cell decreased amount) WT + MO1-snai2 ZDB-PUB-180913-28; (hematopoietic stem cell decreased amount) snai2<sd57/sd57> + MO1-snai2 ZDB-PUB-180913-28; 4 more
- crhb (corticotropin releasing hormone b): (hematopoietic multipotent progenitor cell decreased amount) WT + MO1-crhb ZDB-PUB-170720-18
- dll4 (delta like canonical Notch ligand 4): (decreased amount) WT + MO1-dll4 ZDB-PUB-190810-3; (decreased amount) WT + MO4-dll4 ZDB-PUB-190810-3; (decreased amount) dll4<sa9436/sa9436> ZDB-PUB-190810-3
- vdra (vitamin D receptor a): (has extra parts of type hematopoietic stem cell) nu15Tg + MO2-vdra ZDB-PUB-161129-10; (has fewer parts of type hematopoietic multipotent progenitor cell) WT + MO2-vdra ZDB-PUB-161007-11; (decreased amount) WT + MO2-vdra ZDB-PUB-161007-11; 3 more
- metap2b (methionyl aminopeptidase 2b): (hematopoietic stem cell decreased amount) WT + MO1-metap2b ZDB-PUB-111011-5
- gata2a (GATA binding protein 2a): (decreased amount) gata2a<um27/um27> ZDB-PUB-211001-5; (decreased amount) gata2a<um27/um27>; la2Tg/la2Tg ZDB-PUB-211001-5; (decreased amount) gata2a<um27/+> ZDB-PUB-211001-5
- chd7 (chromodomain helicase DNA binding protein 7): (hematopoietic stem cell increased amount) AB + MO2-chd7 ZDB-PUB-180122-2
- esr2a (estrogen receptor 2a): (increased amount) WT + MO1-esr2a ZDB-PUB-170214-329
- efna1b (ephrin A1b): (hematopoietic stem cell differentiation decreased process quality) AB + CRISPR1-efna1b + CRISPR2-efna1b + CRISPR3-efna1b + CRISPR4-efna1b ZDB-PUB-220408-7
- ada2b (adenosine deaminase 2b): (increased amount) y1Tg/y1Tg + CRISPR1-ada2b + CRISPR2-ada2b ZDB-PUB-240523-11; (hematopoietic multipotent progenitor cell increased amount) s843Tg/s843Tg + CRISPR1-ada2b + CRISPR2-ada2b ZDB-PUB-240523-11
- cyp2r1 (cytochrome P450 family 2 subfamily R member 1): (decreased amount) cyp2r1<zf734/zf734> ZDB-PUB-161129-10
- cxcl8a (C-X-C motif chemokine ligand 8a): (angioblastic mesenchymal cell decreased amount) hkz08tTg; la4Tg + MO1-cxcl8a ZDB-PUB-150415-3
- dre-mir-731 (microRNA 731): (decreased distribution) WT + MO1-dre-mir-731 ZDB-PUB-181127-30
- spi2 (Spi-2 proto-oncogene): (neutrophil decreased amount) spi2<hkz58/hkz58>; nz50Tg/nz50Tg ZDB-PUB-221001-3
- tgfb1b (transforming growth factor, beta 1b): (decreased distribution) tgfb1b<zf2126/zf2126> ZDB-PUB-170624-8; (decreased amount) tgfb1b<zf2126/zf2126> ZDB-PUB-170624-8
- tnfrsf1b (tumor necrosis factor receptor superfamily, member 1B): (decreased distribution) WT + MO2-tnfrsf1b ZDB-PUB-161220-10; (hematopoietic multipotent progenitor cell increased amount) TU + MO4-tnfrsf1b ZDB-PUB-141230-19; (decreased distribution) s896Tg; um14Tg + MO2-tnfrsf1b ZDB-PUB-161220-10; 1 more
- fgfr3 (fibroblast growth factor receptor 3): (decreased amount) AB + MO2-fgfr3 ZDB-PUB-170214-263
- ythdf2 (YTH N6-methyladenosine RNA binding protein F2): (hematopoietic multipotent progenitor cell decreased amount) ioz1Tg; s896Tg + MO1-ythdf2 ZDB-PUB-170905-1
- tal1 (T-cell acute lymphocytic leukemia 1): (decreased amount) ox1Tg + MO8-tal1 ZDB-PUB-190810-3; (endothelial cell apoptotic) hkz07tTg; s843Tg + MO8-tal1 ZDB-PUB-130927-27; (lacks all parts of type hematopoietic stem cell) la2Tg + MO8-tal1 ZDB-PUB-130927-27
- srebf2 (sterol regulatory element binding transcription factor 2): (decreased amount) srebf2<hmr8/hmr8> (AB) ZDB-PUB-190917-4; (decreased distribution) srebf2<hmr8/hmr8> (AB) ZDB-PUB-190917-4; (spatial pattern) srebf2<hmr8/hmr8> (AB) ZDB-PUB-190917-4; 1 more
- fsd1 (fibronectin type III and SPRY domain containing 1): (decreased amount) AB + MO1-fsd1 ZDB-PUB-190425-9; (decreased distribution) fsd1<ioz104/ioz104> ZDB-PUB-190425-9; (decreased distribution) AB + MO1-fsd1 ZDB-PUB-190425-9; 2 more
- spi1b (Spi-1 proto-oncogene b): (hematopoietic multipotent progenitor cell decreased amount) TU + MO2-spi1b ZDB-PUB-141230-19
- cyp27b1 (cytochrome P450 family 27 subfamily B member 1): (has fewer parts of type hematopoietic multipotent progenitor cell) WT + MO1-cyp27b1 ZDB-PUB-161007-11
- tgfbr2b (transforming growth factor beta receptor 2b): (decreased amount) WT + MO1-tgfbr2b ZDB-PUB-160809-6; (hematopoietic multipotent progenitor cell decreased amount) la2Tg; s843Tg + MO1-tgfbr2b ZDB-PUB-160809-6
- dre-mir-462 (microRNA 462): (decreased distribution) WT + MO1-dre-mir-462 ZDB-PUB-181127-30
- uchl5 (ubiquitin carboxyl-terminal hydrolase L5): (decreased amount) WT + MO2-uchl5 ZDB-PUB-161215-13
- gfi1aa (growth factor independent 1A transcription repressor a): (increased amount) gfi1aa<sa11633/sa11633> ZDB-PUB-181013-3; (decreased amount) gfi1aa<qmc551Gt/qmc551Gt> ZDB-PUB-160721-5; (increased amount) gfi1aa<qmc551Gt/qmc551Gt> ZDB-PUB-160721-5
- gpr183a (G protein-coupled receptor 183a): (decreased amount) gpr183a<ioz9/ioz9> (AB/TU) ZDB-PUB-170214-118; (increased amount) jh11Tg; y1Tg + MO1-gpr183a ZDB-PUB-170214-118; (decreased amount) gpr183a<ioz9/ioz9>; ioz1Tg; s896Tg ZDB-PUB-170214-118; 4 more
- myd88 (MYD88 innate immune signal transduction adaptor): (hematopoietic multipotent progenitor cell decreased amount) hkz010tTg + MO1-myd88 ZDB-PUB-141230-19; (hematopoietic multipotent progenitor cell decreased amount) myd88<hu3568/hu3568> ZDB-PUB-141230-19; (hematopoietic multipotent progenitor cell decreased amount) TU + MO1-myd88 ZDB-PUB-141230-19
- wnt9a (wingless-type MMTV integration site family, member 9A): (hematopoietic stem cell decreased amount) AB + MO2-wnt9a ZDB-PUB-161103-1; (hematopoietic stem cell decreased amount) wnt9a<sd49/sd49> ZDB-PUB-161103-1
- mettl3 (methyltransferase like 3): (hematopoietic multipotent progenitor cell decreased amount) TU + MO1-mettl3 ZDB-PUB-170905-1; (lacks parts or has fewer parts of type hematopoietic multipotent progenitor cell) ioz1Tg; s896Tg + MO1-mettl3 ZDB-PUB-170905-1; (hematopoietic multipotent progenitor cell decreased amount) ioz1Tg; s896Tg + MO1-mettl3 ZDB-PUB-170905-1
- ap2a1 (adaptor related protein complex 2 subunit alpha 1): (decreased amount) WT + MO2-ap2a1 ZDB-PUB-161101-6; (hematopoietic stem cell decreased amount) WT + MO2-ap2a1 ZDB-PUB-161101-6
- nfkbiaa (nuclear factor of kappa light polypeptide gene enhancer in B-cells inhibitor, alpha a): (hematopoietic multipotent progenitor cell increased amount) TU + MO1-nfkbiaa ZDB-PUB-141230-19
- wdr43 (WD repeat domain 43): (hematopoietic stem cell absent) wdr43<hi821aTg/hi821aTg> ZDB-PUB-090407-3
- f2r (coagulation factor II thrombin receptor): (hematopoietic stem cell increased amount) WT + MO1-f2r ZDB-PUB-120424-23; (hematopoietic stem cell increased amount) WT + MO2-f2r ZDB-PUB-120424-23
- nr3c1 (nuclear receptor subfamily 3, group C, member 1 (glucocorticoid receptor)): (hematopoietic multipotent progenitor cell decreased amount) WT + MO5-nr3c1 ZDB-PUB-170720-18; (hematopoietic multipotent progenitor cell decreased amount) nr3c1<s357/s357> ZDB-PUB-170720-18
- tnnt2a (troponin T type 2a (cardiac)): (hematopoietic stem cell decreased amount) WT + MO1-tnnt2a ZDB-PUB-151028-6; (has fewer parts of type hematopoietic stem cell) la2Tg; s896Tg + MO1-tnnt2a ZDB-PUB-141210-5
- ptger4a (prostaglandin E receptor 4 (subtype EP4) a): (morphology) WT + MO2-ptger4a ZDB-PUB-070629-21
- ifng1 (interferon gamma 1): (has fewer parts of type hematopoietic stem cell) la2Tg; s896Tg + MO1-ifng1 ZDB-PUB-141210-5
- npas4l (neuronal PAS domain protein 4 like): (lacks all parts of type nucleate erythrocyte) npas4l<s5/s5> ZDB-PUB-111205-10; (has fewer parts of type nucleate erythrocyte) npas4l<sm0/sm0> ZDB-PUB-111205-10
- kif3a (kinesin family member 3A): (decreased amount) AB + MO1-kif3a ZDB-PUB-190425-9; (decreased distribution) AB + MO1-kif3a ZDB-PUB-190425-9; (endothelial cell decreased amount) jh11Tg; y1Tg + MO1-kif3a ZDB-PUB-190425-9; 1 more
- tph2 (tryptophan hydroxylase 2 (tryptophan 5-monooxygenase)): (hematopoietic multipotent progenitor cell decreased amount) WT + MO2-tph2 ZDB-PUB-170720-18
- nop14 (NOP14 nucleolar protein homolog (yeast)): (hematopoietic stem cell absent) nop14<hi63Tg/hi63Tg> ZDB-PUB-090407-3
- yjefn3 (YjeF N-terminal domain containing 3): (decreased distribution) yjefn3<hmr7/hmr7> (AB) ZDB-PUB-190917-4; (decreased amount) yjefn3<hmr7/hmr7> (AB) ZDB-PUB-190917-4; (decreased amount) AB + MO3-yjefn3 ZDB-PUB-190917-4
- ddx46 (DEAD-box helicase 46): (hematopoietic stem cell decreased amount) ddx46<hi2137Tg/hi2137Tg> ZDB-PUB-130605-3; (hematopoietic stem cell decreased distribution) ddx46<hi2137Tg/hi2137Tg> ZDB-PUB-130605-3
- notch1a (notch receptor 1a): (decreased amount) notch1a<bns135/bns135> ZDB-PUB-180118-12
- jag2b (jagged canonical Notch ligand 2b): (hematopoietic stem cell differentiation decreased process quality) hzm7Et + CRISPR3-jag2b + CRISPR4-jag2b + CRISPR5-jag2b + CRISPR6-jag2b ZDB-PUB-220408-7; (has fewer parts of type hematopoietic stem cell) ncv7Tg; nkgSAIzGFFM1770AGt; nkuasgfp1aTg + CRISPR3-jag2b + CRISPR4-jag2b + CRISPR5-jag2b + CRISPR6-jag2b ZDB-PUB-220408-7; (hematopoietic stem cell differentiation decreased process quality) ncv7Tg; nkgSAIzGFFM1770AGt; nkuasgfp1aTg + CRISPR3-jag2b + CRISPR4-jag2b + CRISPR5-jag2b + CRISPR6-jag2b ZDB-PUB-220408-7
- supt5h (SPT5 homolog, DSIF elongation factor subunit): (hematopoietic stem cell decreased amount) supt5h<m806/m806>; la2Tg; la401Tg ZDB-PUB-160816-12; (decreased amount) supt5h<m806/m806> ZDB-PUB-160816-12
- tdg.1 (thymine DNA glycosylase, tandem duplicate 1): (decreased amount) WT + MO2-tdg.1 ZDB-PUB-161215-13
- ddx41 (DEAD-box helicase 41): (increased amount) ddx41<sa14887/sa14887> ZDB-PUB-210303-11
- cxcl12b (C-X-C motif chemokine ligand 12b): (lymphocyte decreased amount) fr101Tg; fr103Tg + MO2-cxcl12b ZDB-PUB-120223-12
- mycb (MYC proto-oncogene, bHLH transcription factor b): (hematopoietic multipotent progenitor cell decreased amount) WT + MO1-mycb ZDB-PUB-150226-3; (hematopoietic multipotent progenitor cell decreased distribution) WT + MO1-mycb ZDB-PUB-150226-3
- hdac1 (histone deacetylase 1): (hematopoietic stem cell absent) hdac1<hi1618Tg/hi1618Tg> ZDB-PUB-090407-3
- tph1b (tryptophan hydroxylase 1b): (hematopoietic multipotent progenitor cell decreased amount) WT + MO1-tph1b ZDB-PUB-170720-18
- dnmt3bb.1 (DNA methyltransferase 3 beta, tandem duplicate b.1): (hematopoietic multipotent progenitor cell decreased amount) dnmt3bb.1<y258/y258> ZDB-PUB-160128-4
- smarca4a (SWI/SNF related BAF chromatin remodeling complex subunit ATPase 4a): (hematopoietic multipotent progenitor cell decreased amount) smarca4a<hzu13/hzu13> ZDB-PUB-200802-8; (hematopoietic stem cell decreased amount) smarca4a<hzu13/hzu13> ZDB-PUB-200802-8; (hematopoietic stem cell decreased amount) smarca4a<hzu13/hzu13>; is5Tg; zf289Tg ZDB-PUB-200802-8
- runx1 (RUNX family transcription factor 1): (hematopoietic stem cell decreased amount) nz50Tg; zf188Tg + MO9-runx1 ZDB-PUB-120207-11; (neutrophil decreased amount) nz50Tg; zf188Tg + MO9-runx1 ZDB-PUB-120207-11; (hematopoietic multipotent progenitor cell absent) WT + MO2-runx1 + MO3-runx1 ZDB-PUB-090204-17; 14 more
- fgfr4 (fibroblast growth factor receptor 4): (decreased amount) AB + MO3-fgfr4 ZDB-PUB-170214-264
- vhl (von Hippel-Lindau tumor suppressor): (hematopoietic stem cell increased amount) WT + MO2-vhl ZDB-PUB-170607-11
- cldn5b (claudin 5b): (increased amount) WT + MO1-cldn5b ZDB-PUB-190810-3; (decreased amount) WT + MO1-cldn5b ZDB-PUB-190810-3
- jag1a (jagged canonical Notch ligand 1a): (decreased amount) WT + MO2-jag1a ZDB-PUB-160809-6; (hematopoietic stem cell decreased amount) WT + MO2-jag1a ZDB-PUB-161220-10; (decreased distribution) WT + MO2-jag1a ZDB-PUB-161220-10
- nipblb (NIPBL cohesin loading factor b): (decreased amount) AB + MO3-nipblb ZDB-PUB-200424-6
- ptn (pleiotrophin): (hematopoietic stem cell decreased amount) la2Tg; s896Tg + MO1-ptn ZDB-PUB-220308-21
- kdrl (kinase insert domain receptor like): (decreased amount) kdrl<y17/y17> ZDB-PUB-170214-329
- egfl7 (EGF like domain multiple 7): (deformed) s843Tg + MO1-egfl7 ZDB-PUB-080226-10
- itgb1b (integrin subunit beta 1b): (decreased amount) itgb1b<mi371/mi371> ZDB-PUB-190423-3; (decreased amount) WT + MO1-itgb1b ZDB-PUB-190423-3
- myb (MYB proto-oncogene, transcription factor): (hematopoietic stem cell increased amount) myb<hkz3/hkz3>; la2Tg ZDB-PUB-110823-20
- snrnp70 (small nuclear ribonucleoprotein 70 (U1)): (hematopoietic stem cell absent) snrnp70<hi3018aTg/hi3018aTg> ZDB-PUB-090407-3
- irf2bp2b (interferon regulatory factor 2 binding protein 2b): (neutrophil decreased amount) irf2bp2b<zf3145/zf3145> ZDB-PUB-190528-1
- plcg1 (phospholipase C, gamma 1): (hematopoietic stem cell absent) plcg1<hi2335Tg/hi2335Tg> ZDB-PUB-090407-3; (decreased amount) plcg1<y13/y13> ZDB-PUB-170214-329
- mettl22 (methyltransferase 22, Kin17 lysine): (hematopoietic stem cell decreased amount) WT + MO1-mettl22 ZDB-PUB-161101-6; (decreased amount) WT + MO1-mettl22 ZDB-PUB-161101-6
- nedd4a (NEDD4 E3 ubiquitin protein ligase a): (increased amount) jh11Tg; y1Tg + MO1-nedd4a ZDB-PUB-170214-118
- sf3a3 (splicing factor 3a, subunit 3): (hematopoietic stem cell absent) sf3a3<hi1950Tg/hi1950Tg> ZDB-PUB-090407-3
- mib1 (MIB E3 ubiquitin protein ligase 1): (has fewer parts of type hematopoietic stem cell) la2Tg; s896Tg + MO4-mib1 ZDB-PUB-141210-5; (decreased amount) mib1<ta52b/ta52b> ZDB-PUB-160128-4; (hematopoietic stem cell absent) mib1<hi904Tg/hi904Tg> ZDB-PUB-090407-3; 1 more
- rap1b (RAP1B, member of RAS oncogene family): (decreased distribution) rap1b<ncv124/ncv124> ZDB-PUB-190423-3; (decreased amount) WT + MO4-rap1b ZDB-PUB-190423-3; (decreased amount) rap1b<ncv124/ncv124> ZDB-PUB-190423-3; 1 more
- tlr4bb (toll-like receptor 4b, duplicate b): (hematopoietic multipotent progenitor cell decreased amount) hkz010tTg + MO1-tlr4bb ZDB-PUB-141230-19; (hematopoietic multipotent progenitor cell decreased amount) TU + MO1-tlr4bb ZDB-PUB-141230-19
- hif1ab (hypoxia inducible factor 1 subunit alpha b): (hematopoietic stem cell decreased amount) WT + MO1-hif1ab ZDB-PUB-170607-11
- mmp2 (matrix metallopeptidase 2): (hematopoietic multipotent progenitor cell spatial pattern) la116Tg + MO1-mmp2 ZDB-PUB-170419-6; (hematopoietic multipotent progenitor cell spatial pattern) WT + MO1-mmp2 ZDB-PUB-170419-6; (increased amount) WT + MO1-mmp2 ZDB-PUB-170419-6
- uhrf1 (ubiquitin-like with PHD and ring finger domains 1): (decreased amount) WT + MO1-uhrf1 ZDB-PUB-161215-13
- ackr5 (atypical chemokine receptor 5): (increased amount) la2Tg; sd2Tg + MO1-ackr5 ZDB-PUB-210401-3; (decreased amount) ackr5<ioz121/ioz121> ZDB-PUB-210401-3; (increased amount) ackr5<ioz121/ioz121> ZDB-PUB-210401-3
- rnf4 (ring finger protein 4): (granulocyte decreased amount) rnf4<rj108/rj108> ZDB-PUB-180418-6
- sf3b1 (splicing factor 3b, subunit 1): (hematopoietic stem cell decreased amount) sf3b1<hi3394aTg/hi3394aTg> ZDB-PUB-160605-2
- notch1b (notch receptor 1b): (decreased amount) notch1b<sa11236/sa11236> ZDB-PUB-180118-12
- gata2b (GATA binding protein 2b): (decreased amount) gata2b<u5008/+> ZDB-PUB-211001-5; (decreased amount) ox1Tg + MO1-gata2b ZDB-PUB-190810-3
- adora2b (adenosine A2b receptor): (angioblastic mesenchymal cell decreased amount) hkz08tTg; la4Tg + MO1-adora2b ZDB-PUB-150415-3
- tgfb3 (transforming growth factor, beta 3): (hematopoietic multipotent progenitor cell decreased amount) WT + MO2-tgfb3 ZDB-PUB-160809-6; (decreased amount) WT + MO2-tgfb3 ZDB-PUB-160809-6; (hematopoietic multipotent progenitor cell decreased amount) la2Tg; s843Tg + MO2-tgfb3 ZDB-PUB-160809-6
- tbx16 (T-box transcription factor 16): (hematopoietic stem cell absent) tbx16<hi3714Tg/hi3714Tg> ZDB-PUB-090407-3
- dld (deltaD): (decreased amount) AB + MO2-dld ZDB-PUB-170214-264; (hematopoietic stem cell decreased amount) AB + MO2-dld ZDB-PUB-170214-264
- smyd5 (SMYD family member 5): (hematopoietic stem cell increased amount) WT + MO2-smyd5 ZDB-PUB-160706-4; (hematopoietic stem cell increased amount) WT + CRISPR1-smyd5 ZDB-PUB-160706-4; (hematopoietic stem cell increased amount) WT + MO3-smyd5 ZDB-PUB-160706-4
- cebp1 (CCAAT/enhancer binding protein (C/EBP) 1): (hematopoietic multipotent progenitor cell decreased amount) TU + MO3-cebp1 ZDB-PUB-141230-19
- tnfa (tumor necrosis factor a (TNF superfamily, member 2)): (decreased distribution) s896Tg; um14Tg + MO4-tnfa ZDB-PUB-161220-10; (hematopoietic stem cell decreased amount) WT + MO4-tnfa ZDB-PUB-161220-10; (decreased distribution) WT + MO4-tnfa ZDB-PUB-161220-10
- gpr65 (G protein-coupled receptor 65): (increased amount) WT + MO2-gpr65 ZDB-PUB-180315-2; (increased amount) WT + MO1-gpr65 ZDB-PUB-160226-22
- g6pc3 (glucose-6-phosphatase catalytic subunit 3): (decreased amount) WT + MO1-g6pc3 ZDB-PUB-170624-8; (hematopoietic stem cell decreased amount) WT + MO1-g6pc3 ZDB-PUB-170624-8; (hematopoietic stem cell decreased amount) zf2128Tg + MO1-g6pc3 ZDB-PUB-170624-8; 1 more
- arrb1 (arrestin, beta 1): (decreased amount) TU + MO1-arrb1 ZDB-PUB-170214-118; (increased amount) TU + MO1-arrb1 ZDB-PUB-170214-118
- csf3r (colony stimulating factor 3 receptor): (hematopoietic multipotent progenitor cell increased amount) TU + MO2-csf3r ZDB-PUB-141230-19
- f11r.1 (F11 receptor, tandem duplicate 1): (apoptotic process increased process quality) um13Tg; um14Tg + MO1-f11r.1 ZDB-PUB-140815-5; (Notch signaling pathway decreased process quality) um13Tg; um14Tg + MO1-f11r.1 ZDB-PUB-140815-5
- rpl22l1 (ribosomal protein L22-like 1): (hematopoietic stem cell differentiation decreased process quality) la2Tg + MO1-rpl22l1 ZDB-PUB-130312-35
- ift88 (intraflagellar transport 88 homolog): (hematopoietic multipotent progenitor cell decreased amount) AB + MO1-ift88 ZDB-PUB-190425-9; (decreased amount) AB + MO1-ift88 ZDB-PUB-190425-9; (decreased distribution) AB + MO1-ift88 ZDB-PUB-190425-9; 3 more
- prdm16 (PR domain containing 16): (hematopoietic stem cell decreased amount) WT + MO2-prdm16 ZDB-PUB-161101-6; (decreased amount) WT + MO2-prdm16 ZDB-PUB-161101-6
- ncoa1 (nuclear receptor coactivator 1): (decreased amount) WT + MO2-ncoa1 ZDB-PUB-161215-13
- tph1a (tryptophan hydroxylase 1 (tryptophan 5-monooxygenase) a): (hematopoietic multipotent progenitor cell decreased amount) WT + MO1-tph1a ZDB-PUB-170720-18
